Organism: Mus musculus
Source: Gene Ontology annotations
Aspect: biological process
Evidence codes: IBA biological aspect of ancestor; IMP mutant phenotype

Genes annotated directly (1):
- Plk3 (polo like kinase 3): involved in, IMP PMID:21376736; IBA

Further genes annotated to more specific terms (15):
Triap1, Wac, Dgkz, Trex1, Rps27l, Gigyf2, Prkdc, Fbxo31, Rpa2, Muc1, Ccnd1, Cdkn1a, Sde2, Rfwd3, Trp53

GO term: mitotic G1/S transition checkpoint signaling
A cell cycle checkpoint that detects and negatively regulates progression from G1 to S phase as part of a mitotic cell cycle.
Identifier: GO:0044819
Synonyms: mitotic G1/S transition checkpoint
Parent terms: is a mitotic cell cycle checkpoint signaling; is a negative regulation of G1/S transition of mitotic cell cycle
Child terms with annotated genes: mitotic G1 DNA damage checkpoint signaling (15)
